secondary hyperparathyroidism of renal origin
Drosophila melanogaster, Alliance of Genome Resources disease annotations

Identifier: DOID:12465
Synonyms: hyperparathyroidism due to renal insufficiency
Parent terms: is a secondary hyperparathyroidism; is a kidney disease
Evidence codes: IEA electronic annotation

Associated genes (1):
- CG7497 (uncharacterized protein): marker via orthology, IEA based on Ptger2 (Rno)
